aminoacyl-tRNA ligase activity
Mus musculus, Gene Ontology annotations

Catalysis of the formation of aminoacyl-tRNA from ATP, amino acid, and tRNA with the release of diphosphate and AMP.

Identifier: GO:0004812
Synonyms: aminoacyl-tRNA synthetase activity
Parent terms: is a ligase activity, forming carbon-oxygen bonds; is a catalytic activity, acting on a tRNA
Child terms with annotated genes: alanine-tRNA ligase activity (3); arginine-tRNA ligase activity (3); aspartate-tRNA ligase activity (2); asparagine-tRNA ligase activity (2); cysteine-tRNA ligase activity (2); glutamate-tRNA ligase activity (2); glutamine-tRNA ligase activity (2); glycine-tRNA ligase activity (1); histidine-tRNA ligase activity (2); isoleucine-tRNA ligase activity (2); leucine-tRNA ligase activity (2); lysine-tRNA ligase activity (1); methionine-tRNA ligase activity (2); phenylalanine-tRNA ligase activity (4); proline-tRNA ligase activity (2); serine-tRNA ligase activity (2); threonine-tRNA ligase activity (3); tryptophan-tRNA ligase activity (2); tyrosine-tRNA ligase activity (2); valine-tRNA ligase activity (2); aspartate-tRNA(Asn) ligase activity (1); glutamate-tRNA(Gln) ligase activity (1); selenocysteine-tRNA ligase activity (1)
Aspect: molecular function
Evidence codes: IEA electronic annotation

Genes annotated directly: enables, IEA (38):
Wars1, Tars2, Rars1, Dalrd3, Cars2, Mars1, Lars2, Fars2, Mars2, Pars2, Ears2, Sars1, Lars1, Hars1, Farsa, Iars1, Rars2, Aarsd1, Nars2, Iars2, Kars1, Wars2, Dars2, Vars1, Dars1,
Qars1, Yars2, Tars3, Sars2, Tars1, Yars1, Aars1, Nars1, Gars1, Vars2, Aars2, Cars1, Eprs1

Further genes annotated to more specific terms (3):
- Farsb (phenylalanyl-tRNA synthetase, beta subunit)
- Hars2 (histidyl-tRNA synthetase 2)
- Lrrc47 (leucine rich repeat containing 47)
